Gene set: exoribonuclease activity, producing 5'-phosphomonoesters (GO:0016896)
Species: Danio rerio
Database: FishEnrichr library GO Molecular Function 2018
Set type: genes annotated to a Gene Ontology molecular function

Genes (9):
usb1, toe1, dis3l2, parn, dis3l, eri1, rexo2, eri2, dis3
